GO term: histone pre-mRNA stem-loop binding
Species: Gallus gallus
Database: Gene Ontology annotations
Description: Binding to a conserved stem-loop structure found in histone pre-mRNAs.
Identifier: GO:0071207
Parent terms: is a pre-mRNA binding
Aspect: molecular function
Evidence codes: IBA biological aspect of ancestor

Genes annotated directly (2):
- LOC422901: enables, IBA
- SLBP (stem-loop histone mRNA binding protein): enables, IBA
